GO term: eosinophil fate commitment
Species: Rattus norvegicus
Database: Gene Ontology annotations
Description: The process in which the developmental fate of a cell becomes restricted such that it will develop into a eosinophil cell. A eosinophil is any of the immature or mature forms of a granular leukocyte with a nucleus that usually has two lobes connected by one or more slender threads of chromatin, and cytoplasm containing coarse, round granules that are uniform in size and which can be stained by the dye eosin.
Identifier: GO:0035854
Synonyms: eosinophil cell fate commitment
Parent terms: is a cell fate commitment; part of eosinophil differentiation
Aspect: biological process
Evidence codes: IEA electronic annotation; ISO sequence orthology

Genes annotated directly (2):
- Gata1 (GATA binding protein 1): involved in, IEA; ISO
- Gata2 (GATA binding protein 2): involved in, IEA; ISO
